Organism: Homo sapiens
Source: Harmonizome dataset Pathway Commons Protein-Protein Interactions
Set type: interacting protein
Association: protein-protein associations from low-throughput or high-throughput protein-protein interaction data
Measurement: association by data aggregation

Genes (13):
- APP (amyloid beta precursor protein)
- CEBPE (CCAAT enhancer binding protein epsilon)
- IL2RG (interleukin 2 receptor subunit gamma)
- IL7R (interleukin 7 receptor)
- IRS1 (insulin receptor substrate 1)
- IRS2 (insulin receptor substrate 2)
- JAK3 (Janus kinase 3)
- PIK3CA (phosphatidylinositol-4,5-bisphosphate 3-kinase catalytic subunit alpha)
- PIK3CB (phosphatidylinositol-4,5-bisphosphate 3-kinase catalytic subunit beta)
- SHC1 (SHC adaptor protein 1)
- SLA2 (Src like adaptor 2)
- SOS1 (SOS Ras/Rac guanine nucleotide exchange factor 1)
- SOS2 (SOS Ras/Rho guanine nucleotide exchange factor 2)

Gene set: IL7
interleukin 7. The protein encoded by this gene is a cytokine important for B and T cell development. This cytokine and the hepatocyte growth factor (HGF) form a heterodimer that functions as a pre-pro-B cell growth-stimulating factor. This cytokine is found to be a cofactor for V(D)J rearrangement of the T cell receptor beta (TCRB) during early T cell development. This cytokine can be produced locally by intestinal epithelial and epithelial goblet cells, and may serve as a regulatory factor for intestinal mucosal lymphocytes. Knockout studies in mice suggested that this cytokine plays an essential role in lymphoid cell survival. Alternative splicing results in multiple transcript variants encoding distinct isoforms. Additional splice variants have been described but their presence in normal tissues has not been confirmed.[provided by RefSeq, Dec 2010] (NCBI Entrez Gene Database, 3574)
Link: http://www.ncbi.nlm.nih.gov/gene/3574
